Organism: Homo sapiens
Source: Gene Ontology annotations
Aspect: biological process
Evidence codes: IBA biological aspect of ancestor; IDA direct assay

Genes annotated directly (4):
- SLC23A3 (solute carrier family 23 member 3): involved in, IDA PMID:35094660
- SLC29A1 (solute carrier family 29 member 1 (Augustine blood group)): involved in, IDA PMID:21795683
- SLC29A2 (solute carrier family 29 member 2): involved in, IDA PMID:16214850; IDA PMID:21795683; IBA
- SLC43A3 (solute carrier family 43 member 3): involved in, IDA PMID:26455426

GO term: hypoxanthine transport
The directed movement of hypoxanthine, 6-hydroxypurine, into, out of or within a cell, or between cells, by means of some agent such as a transporter or pore.
Identifier: GO:0035344
Synonyms: 6-hydroxypurine transport; hypoxanthine transmembrane transport
Parent terms: is a purine nucleobase transport
